# aldose 1-epimerase activity

Organism: Macaca mulatta
Source: Gene Ontology annotations
Aspect: molecular function
Evidence codes: IBA biological aspect of ancestor; IEA electronic annotation

Catalysis of the reaction: alpha-D-glucose = beta-D-glucose. Also acts on L-arabinose, D-xylose, D-galactose, maltose and lactose.

Genes annotated directly (1):
- GALM (galactose mutarotase): enables, IBA; IEA

Identifier: GO:0004034
Parent terms: is a racemase and epimerase activity, acting on carbohydrates and derivatives
